PD083885
Homo sapiens, Probes & Drugs

Targets (4):
- CTSK (cathepsin K): biochemical pActivity 9.1
- CTSL (cathepsin L): biochemical pActivity 6.72
- CTSS (cathepsin S): biochemical pActivity 5.25
- CTSB (cathepsin B): biochemical pActivity 4.75
